# GO0050710 negative regulation of cytokine secretion

Organism: Mus musculus
Source: miEAA, miRWalk GO mature

microRNAs (4):
- mmu-miR-758-3p
- mmu-miR-142a-3p
- mmu-miR-15a-5p
- mmu-miR-223-3p
